# ZNF804A (zinc finger protein 804A)

Organism: Homo sapiens
Source: ChEA3, Enrichr query co-occurrence library
Content: the 300 genes that most often appear with the factor in gene lists submitted for enrichment analysis

Co-occurring genes (299):
NEGR1, SERPINB8, RELN, CADPS2, GRIK5, NRG1, LRP1B, LPAR1, SLIT2, SYT1, AURKB, EGR1, PCDH9, PTGS2, NCOA3, DPYSL2, MME, NBEA, PCDH7, METAP2, CXCL10, VCAN, MAN1A1, CPA4, TOX,
DUSP6, SEMA3A, PDE4B, RGS2, CNTNAP2, DKK1, CCN2, DOCK10, FAT4, PCDHB16, CACNA1A, DLEC1, THBS1, NAV3, CDH2, ROBO1, SERPINE1, TRHDE, ROBO2, BDNF, MLF2, EPHA4, CXCL8, NR4A2, KIT,
SCG2, NLGN1, CACNA2D3, BMP2, NRCAM, EDIL3, DNER, MEF2C, SLC8A1, RTN1, ZEB2, COL11A1, EPHA5, SLC7A11, PLXNA2, ANK2, PLA2G4A, SCN3A, SNAP25, TMTC1, CDH19, COL12A1, IGFBP3, FOS, ADGRL3,
BHLHE40, KCNMA1, BASP1, EPHA3, DUSP4, CYP1B1, ZFPM2, FST, DCLK1, SMIM29, DDR2, RUNX1T1, ARL4C, TENM2, LRIG1, ALCAM, BCAT1, CCL2, AMIGO2, DUSP5, SGK1, HDAC9, PDE10A, TCF7L2, IGFBP5,
CNTN1, PXDN, FRY, PLCB1, PTP4A3, KCTD12, BCHE, LRFN5, ANXA1, PKIA, DACT1, PCDH10, PRKAR2B, LHFPL3, BMPER, NRXN3, INHBA, SCN9A, THSD7A, ARHGAP42, MAP1B, CNTN4, PSD3, NRXN1, IFI44L,
NTNG2, PDE4D, FBN2, RIMS1, B3GALT2, GEM, MCTP1, NELL2, CRIM1, KIF5C, RORA, AFF3, IL6, NRP1, VSIG2, CXCR4, MEIS2, PTX3, ADGRB3, MMP16, SPOCK1, PTPRU, PLK2, GAP43, PMEPA1,
PCLO, CCND2, PHLDA1, PDGFD, PRICKLE1, ANK3, LGALS12, JUN, EDNRB, CDC42EP3, EPHA7, SEMA3C, CDH11, NCAM1, BCL11A, GRIN2A, SLITRK5, KIF26B, SDK1, TGFB2, TFPI2, GPM6A, LRRN3, DIO2, PMAIP1,
PLPPR3, EGR3, CSMD3, SULF1, HHAT, NEDD4L, HOOK2, ANGPT1, ADGRL2, CPED1, CXXC1, TENM1, ADAMTS1, KLF4, FGFR1, QPCT, SYBU, NFIA, UCHL1, ENPP2, MAFB, PDGFC, CHRM3, RAB27B, PARM1,
PLCL1, ERBB4, NIBAN1, TFPI, ABCA1, KCNJ2, ENC1, DCC, DPYSL3, CDH13, LPL, SATB2, NELL1, NALF1, EFNB2, FAT3, ATRNL1, EGR2, ABCB1, CFH, CHN1, MRTFA, RBMS3, PRDM1, GPC6,
PCDH17, DUSP12, SCN2A, DPYD, SLC2A3, EPHB1, CAMK4, FBN1, GUCY1A1, HOOK1, VGLL3, PRR16, DOK6, AUTS2, DMD, TRPS1, SOCS2, FN1, TNC, ANXA3, ARHGAP24, SYNE1, PLXNC1, CITED2, FLRT2,
LSAMP, GPRC5A, IQGAP2, SETBP1, PTPRD, MPP2, CSMD1, GHR, HMCN1, RGS4, ADM, SLC6A15, ID4, WNT5A, NCKAP5, PID1, MECOM, FSTL5, CDK14, SLC7A5, PEG10, MYT1L, FMN2, FOXP2, GJA1,
HBEGF, RGS18, RND3, CHD6, GPR37, CHST15, CNTN5, ADAMTS5, INA, PDPK1, PTPRE, DUSP10, LONRF2, ITGA4, ZFHX4, GABRB3, TMEM200A, SOX9, RYR2, NPRL3, EFNA5, LRRTM4, LUM, IL7R
